Organism: Homo sapiens
Source: DSigDB
Evidence: PubChem bioassay activity

Targets (6):
- AR (androgen receptor): Potency 23.9145 uM
- PPARD (peroxisome proliferator activated receptor delta): Potency 29.847 uM
- ESR1 (estrogen receptor 1): Potency 23.9145 uM; Ratio Potency (uM) 26.8325 uM
- GMNN (geminin DNA replication inhibitor): Potency 9.4411 uM
- TDP1 (tyrosyl-DNA phosphodiesterase 1): Potency 2.9855 uM; Potency 4.7318 uM
- CYP19A1 (cytochrome P450 family 19 subfamily A member 1): Potency 29.8493 uM

Compound: TRIPARANOL
